Organism: Drosophila melanogaster
Source: Alliance of Genome Resources disease annotations
Evidence codes: IEA electronic annotation

Associated genes (1):
- Hasp (Hig-anchoring scaffold protein): implicated via orthology, IEA based on Cfh (Mmu)

Disease: age related macular degeneration 4
An age related macular degeneration conferred by variation in the CFH gene on chromosome 1q31.
Identifier: DOID:0110017
Synonyms: ARMD4
Parent terms: is a age related macular degeneration
